# abnormal anterior commissure morphology

Organism: Mus musculus (genes given as human orthologs)
Source: Harmonizome dataset MPO Gene-Phenotype Associations
Set type: phenotype
Association: gene-phenotype associations from phenotyping studies of knockout mice
Measurement: association by various assays depending on phenotype

any structural anomaly of a round bundle of nerve fibers that crosses the midline of the brain near the anterior limit of the third ventricle (Mammalian Phenotype Ontology, MP_0008225)

Genes (36):
- APP (amyloid beta precursor protein)
- ARHGAP35 (Rho GTPase activating protein 35)
- ARHGAP5 (Rho GTPase activating protein 5)
- BHLHE22 (basic helix-loop-helix family member e22)
- CABLES1 (Cdk5 and Abl enzyme substrate 1)
- CELSR3 (cadherin EGF LAG seven-pass G-type receptor 3)
- DRAXIN (dorsal inhibitory axon guidance protein)
- EBF1 (EBF transcription factor 1)
- EFNB2 (ephrin B2)
- EMX2 (empty spiracles homeobox 2)
- EPHA4 (EPH receptor A4)
- EPHB2 (EPH receptor B2)
- FBXO45 (F-box protein 45)
- FZD3 (frizzled class receptor 3)
- GLI3 (GLI family zinc finger 3)
- HESX1 (HESX homeobox 1)
- HTT (huntingtin)
- ITSN1 (intersectin 1)
- KLF7 (KLF transcription factor 7)
- MAP3K12 (mitogen-activated protein kinase kinase kinase 12)
- MAPK8IP3 (mitogen-activated protein kinase 8 interacting protein 3)
- MARCKS (myristoylated alanine rich protein kinase C substrate)
- MYCBP2 (MYC binding protein 2)
- NDST1 (N-deacetylase and N-sulfotransferase 1)
- NR2E1 (nuclear receptor subfamily 2 group E member 1)
- NR2F1 (nuclear receptor subfamily 2 group F member 1)
- NRP2 (neuropilin 2)
- NTN1 (netrin 1)
- PLXNA4 (plexin A4)
- SEMA3B (semaphorin 3B)
- SEMA3F (semaphorin 3F)
- TMEM67 (transmembrane protein 67)
- TSKU (tsukushi, small leucine rich proteoglycan)
- TUBB2B (tubulin beta 2B class IIb)
- TUBB3 (tubulin beta 3 class III)
- VAX1 (ventral anterior homeobox 1)

Link: http://www.informatics.jax.org/searches/Phat.cgi?id=MP:0008225
